# cholangiocarcinoma (part 1 of 2)

Organism: Rattus norvegicus
Source: Rat Genome Database disease ontology annotations
Evidence codes: IAGP association of genotype and phenotype; IEP expression pattern; ISO sequence orthology

A bile duct adenocarcinoma that has material basis in bile duct epithelial cells.

Genes annotated directly (354):
- Tfg: ISO from ClinVar PMID:25741868
- Prkacb: ISO from CTD PMID:26258846
- Met: ISO from ClinVar PMID:25741868 | disease progression, IEP PMID:14656942; ISO PMID:16818635
- Trpv4: ISO from ClinVar PMID:25741868
- Tbc1d4: ISO from ClinVar PMID:25741868
- Epo: IEP PMID:23052842
- Golim4: ISO from ClinVar PMID:25741868
- Serpina7: ISO from ClinVar PMID:25741868
- Gstm1: ISO PMID:24049014
- Myrf: ISO from ClinVar PMID:25741868
- Tmc1: ISO from ClinVar PMID:28492532
- Apoa1: ISO PMID:19486127
- Ank2: ISO from ClinVar PMID:25741868
- Cd101: ISO from ClinVar PMID:25741868
- Zfyve27: ISO from ClinVar PMID:16826525
- Ofd1 (Ofd1 centriole and centriolar satellite protein): ISO from ClinVar PMID:25741868
- Muc16: ISO PMID:1653472
- Ezh2: disease progression, ISO PMID:24179546
- Tsc2: ISO from ClinVar PMID:24033266
- Cacna1s: ISO from ClinVar PMID:25741868
- Slc4a4 (solute carrier family 4 member 4): disease progression, ISO PMID:31687280
- Mocs1 (molybdenum cofactor synthesis 1): ISO from ClinVar PMID:28492532
- Pir: disease progression, ISO PMID:31687280
- Flad1: ISO from ClinVar PMID:25741868
- Dnah5: ISO from ClinVar PMID:25741868
- Neo1: ISO from ClinVar PMID:25741868
- Depdc5: ISO from ClinVar PMID:25741868
- Tmem67: ISO from ClinVar PMID:16199547
- Tsc1 (TSC complex subunit 1): ISO from ClinVar PMID:25741868
- Grin2a (glutamate ionotropic receptor NMDA type subunit 2A): ISO from ClinVar PMID:28492532
- Rab3gap2: ISO from ClinVar PMID:25741868
- Pc: ISO from ClinVar PMID:23973720
- Mir155: ISO PMID:30653586
- Polr3a: ISO from ClinVar PMID:25741868
- Phex: ISO from ClinVar PMID:25741868
- Arhgap24: ISO from ClinVar PMID:28492532
- Ylpm1: ISO from ClinVar PMID:25741868
- Stt3a: ISO from ClinVar PMID:25741868
- Piezo2 (piezo-type mechanosensitive ion channel component 2): ISO from ClinVar PMID:25741868
- Ankrd1: ISO from ClinVar PMID:19608031
- Vps13c: ISO from ClinVar PMID:25741868
- Ppp3ca (protein phosphatase 3 catalytic subunit alpha): ISO from ClinVar | disease progression, ISO PMID:31687280
- Phgdh: ISO from ClinVar PMID:25741868
- Akap9: ISO from ClinVar PMID:28492532
- Scn8a: ISO from ClinVar PMID:25741868
- Clcnka: ISO from ClinVar PMID:25741868
- Cp (ceruloplasmin): ISO from ClinVar PMID:25741868
- Anxa2: ISO from ClinVar | disease progression, ISO PMID:20493868
- Ankrd11: ISO from ClinVar PMID:25741868
- Lat: ISO from ClinVar PMID:25741868
- Gckr: ISO from ClinVar PMID:28492532
- Mdm2: ISO from ClinVar | disease progression, ISO PMID:15619210
- Synpo: ISO from ClinVar PMID:28492532
- Clcn2: ISO from ClinVar PMID:25741868
- Pafah1b1: ISO from ClinVar PMID:25741868
- Prodh1: ISO from ClinVar PMID:28492532
- Ikbkb: ISO from ClinVar PMID:25741868
- Hacd1: ISO from ClinVar PMID:28492532
- Tp53 (tumor protein p53): ISO from CTD PMID:16818635; ISO from CTD PMID:22561520
- Pkhd1: ISO from ClinVar PMID:25741868
- Gnas: ISO from CTD PMID:22561520; ISO from ClinVar PMID:25741868 | disease progression, ISO PMID:17356712
- Ret (ret proto-oncogene): ISO from ClinVar PMID:25741868
- Mthfr: susceptibility, ISO PMID:17201138
- Clpb: ISO from ClinVar PMID:25741868
- Setd5: ISO from ClinVar PMID:25741868
- Casz1: ISO from ClinVar PMID:25741868
- Reln: ISO from ClinVar PMID:28492532
- Wdr72: ISO from ClinVar PMID:25741868
- Egfr: ISO from CTD PMID:17341899
- Tor1aip1 (torsin 1A interacting protein 1): ISO from ClinVar PMID:25741868
- Tia1: ISO from ClinVar PMID:25741868
- Mmab: ISO from ClinVar PMID:25741868
- Tap1: ISO from ClinVar PMID:24033266
- Nr1h4: disease progression, IEP PMID:24255171
- Birc6: ameliorates, ISO PMID:31964418
- Rpgr: ISO from ClinVar PMID:24033266
- Cep164: ISO from ClinVar PMID:25741868
- Slc7a5: disease progression, ISO PMID:25475870 | treatment, ISO PMID:24131658; ISO PMID:28347255
- Fscn1 (fascin actin-bundling protein 1): disease progression, ISO PMID:19721413
- Nup155: ISO from ClinVar PMID:25741868
- Spast: ISO from ClinVar PMID:25741868
- Atp13a4: ISO from ClinVar PMID:25741868
- Sacs: ISO from ClinVar PMID:19779133
- Gstp1: ISO PMID:15467712 | treatment, ISO PMID:12805482
- Rnf43: ISO from CTD PMID:22561520 | exacerbates, ISO PMID:22561520
- Pi4ka: ISO from ClinVar PMID:25741868
- Frem1: ISO from ClinVar PMID:25741868
- Trip11 (thyroid hormone receptor interactor 11): ISO from ClinVar PMID:25741868
- Il1r2: disease progression, ISO PMID:31687280
- Pkd1: ISO from ClinVar PMID:25741868
- Pnpla6: ISO from ClinVar PMID:28492532
- Dctn1: ISO from ClinVar PMID:19506225
- Pdgfrb: ISO from ClinVar PMID:25741868
- Gsdme: ISO from ClinVar PMID:25741868
- Lig1: ISO from ClinVar PMID:24033266
- Il4r: ISO PMID:18798553
- Ptgs2: ISO from ClinVar; ISO from CTD PMID:16818635; ISO PMID:19621664
- Serpina1: ISO from ClinVar PMID:10194472
- Fgfr2: ISO from ClinVar PMID:11781872; ISO from CTD PMID:26258846
- Wdhd1 (WD repeat and HMG-box DNA binding protein 1): ameliorates, ISO PMID:30314946
- Slc17a5 (solute carrier family 17 member 5): ISO from ClinVar PMID:25741868
- Tnfaip3: severity, ISO PMID:26485275
- Scarb1: ISO from ClinVar PMID:25741868
- Taf15: ISO from ClinVar PMID:25741868
- Fig4: ISO from ClinVar PMID:25741868
- Map3k6 (mitogen-activated protein kinase kinase kinase 6): ISO from ClinVar PMID:25741868
- Elac2: ISO from ClinVar PMID:28492532
- Mgmt: ISO PMID:17550320
- Aldh7a1: ISO from ClinVar PMID:25741868
- Nox1: ISO from ClinVar PMID:25741868
- Ctps1: ISO from ClinVar PMID:25741868
- Prss2: ISO PMID:8621252
- Notch1: ISO from ClinVar; ISO PMID:15887117
- Kcnd2: ISO from CTD PMID:34418280
- Tubgcp4 (tubulin gamma complex component 4): ISO from ClinVar PMID:28492532
- Lamc3 (laminin subunit gamma 3): ISO from ClinVar PMID:25741868
- Cplane1: ISO from ClinVar PMID:25741868
- Dnajc21: ISO from ClinVar PMID:25741868
- Cdkn2a: onset, ISO PMID:15619210
- Myh7: ISO from ClinVar PMID:24033266
- Mfap5 (microfibril associated protein 5): ISO from ClinVar PMID:25741868
- Acbd5: ISO from ClinVar PMID:25741868
- Myh11: ISO from ClinVar PMID:25741868
- Stra6: ISO from ClinVar PMID:25741868
- Slc5a1: ISO from ClinVar PMID:24033266
- Osbpl7: ISO PMID:21763455
- Kmt2c: ISO from ClinVar; ISO from CTD PMID:22561520
- Morc2: ISO from ClinVar PMID:17576681
- Ush2a: ISO from ClinVar PMID:24033266
- Cblif: ISO from ClinVar PMID:25741868
- Kat2b: ISO from ClinVar PMID:25741868
- Uba1: ISO from ClinVar PMID:25741868
- Atg101: disease progression, ISO PMID:35592424
- Pbrm1: ISO from ClinVar; ISO from CTD PMID:24185509
- Mymk: ISO from ClinVar PMID:25741868
- Tcof1: ISO from ClinVar PMID:25741868
- Nsun2: ISO from ClinVar PMID:28492532
- Rapsn: ISO from ClinVar PMID:25741868
- Ttr: ISO PMID:18275060
- Col1a2: ISO from ClinVar PMID:25741868
- Mir494: exacerbates, ISO PMID:30314946 | severity, ISO PMID:30314946
- Syt2: ISO from ClinVar PMID:25741868
- Prrg4: disease progression, ISO PMID:31687280
- Col4a2 (collagen type IV alpha 2 chain): ISO from ClinVar PMID:25741868
- Tnxb: ISO from ClinVar PMID:24033266
- Vegfa: ISO from ClinVar PMID:18550579
- Bap1: ISO from CTD PMID:24185509
- Tnc: ISO from ClinVar | severity, IEP PMID:20816680
- Muc4: IEP PMID:19082442; ISO from ClinVar | disease progression, ISO PMID:14752841
- Pts: ISO from ClinVar PMID:28492532
- Mir192: ISO PMID:26456596
- Ush1c: ISO from ClinVar PMID:25741868
- Kars1: ISO from ClinVar PMID:25741868
- Kit: disease progression, ISO PMID:31687280
- Ikzf1: ISO from ClinVar PMID:25741868
- Eftud2 (elongation factor Tu GTP binding domain containing 2): ISO from ClinVar PMID:25741868
- Slc39a7: ISO from ClinVar PMID:25741868
- Hira: ISO from ClinVar PMID:25741868
- Col9a3: ISO from ClinVar PMID:25741868
- Rpn2: ISO from ClinVar PMID:25741868
- Cep63: ISO from ClinVar PMID:18414213
- Otogl: ISO from ClinVar PMID:24033266
- Vhl: ISO from ClinVar PMID:17024664
- Ptgs1: ISO from ClinVar PMID:25741868
- Ndrg1: ISO from ClinVar PMID:25741868
- Ppib: ISO from ClinVar PMID:25741868
- Ugt1a9: ISO PMID:9230212
- Park7 (Parkinsonism associated deglycase): ISO from ClinVar PMID:25741868
- Adamts10 (ADAM metallopeptidase with thrombospondin type 1 motif, 10): ISO from ClinVar PMID:25741868
- Lpl: ISO from ClinVar PMID:25741868
- Tgm1: ISO from ClinVar PMID:10914678
- Slc60a1: disease progression, ISO PMID:31687280
- Rassf8: disease progression, ISO PMID:31687280
- Tnnt1: ISO from ClinVar PMID:25741868
- Trrap: ISO from ClinVar PMID:25741868
- Pgap1: ISO from ClinVar PMID:25741868
- Coasy: ISO from ClinVar PMID:25741868
- Nfatc1 (nuclear factor of activated T-cells 1): ISO from ClinVar PMID:25741868
- Xdh: ISO from ClinVar PMID:25741868
- Gbf1: ISO from ClinVar PMID:25741868
- Med13l: ISO from ClinVar PMID:25741868
- Cbs (cystathionine beta synthase): ISO from ClinVar PMID:25741868
- Galns: ISO from ClinVar PMID:25741868
- Hdac6: ISO PMID:23370327
- Ogg1: disease progression, ISO PMID:11260864; ISO PMID:11866974
- Gsr: ISO from ClinVar PMID:25741868
- Idh1: ISO from CTD PMID:24185509
- Acvrl1: ISO from ClinVar PMID:25741868
- Eng: ISO from ClinVar PMID:24033266
- Idh2: ISO from CTD PMID:24185509
- Cacna1h: ISO from ClinVar PMID:25741868
- Erbb2: ISO from CTD PMID:16818635
- Nagpa: ISO from ClinVar PMID:25741868
- Sec24d: ISO from ClinVar PMID:25741868
- Kif5a: ISO from ClinVar PMID:25741868
- Phyh (phytanoyl-CoA 2-hydroxylase): ISO from ClinVar PMID:25741868
- Dhodh: ISO from ClinVar PMID:25741868
- Trio: ISO from ClinVar PMID:25741868
- Gsn (gelsolin): ISO from ClinVar PMID:25741868
- Andpro: ISO from ClinVar | disease progression, ISO PMID:31687280
- Hpd: ISO from ClinVar PMID:25741868
- Itpr1: ISO from ClinVar PMID:28492532
- Mmp2: IEP PMID:15213623 | disease progression, ISO PMID:19629755
- Scn2a: ISO from ClinVar PMID:25741868
- Kras: ISO from CTD PMID:22561520
- Nrxn2: ISO from ClinVar PMID:25741868
- Osbpl2: ISO from ClinVar PMID:24033266
- Dpyd: ISO from ClinVar PMID:10071185
- Mmp9 (matrix metallopeptidase 9): IEP PMID:15213623; ISO PMID:15213623; ISO PMID:16463672
- Osbp2: ISO PMID:21763455
- Eif2ak4: ISO from ClinVar PMID:28492532
- Rars2 (arginyl-tRNA synthetase 2, mitochondrial): ISO from ClinVar PMID:25741868
- Rig1: ISO from ClinVar PMID:25741868
- Snx10: ISO from ClinVar PMID:25741868
- Prex2 (phosphatidylinositol-3,4,5-trisphosphate-dependent Rac exchange factor 2): sexual dimorphism, ISO PMID:28000796
- Cdk5rap2 (CDK5 regulatory subunit associated protein 2): ISO from ClinVar PMID:25741868
- Uchl1: ISO from ClinVar PMID:25741868
- Arid1a: ISO from ClinVar; ISO from CTD PMID:24185509
- Muc17: ISO PMID:11680592
- Col6a3 (collagen type VI alpha 3 chain): ISO from ClinVar PMID:18414213
- Nlrp1a: ISO from ClinVar PMID:25741868
- Ctnnd2: ISO from ClinVar PMID:25741868
- Zfhx3: ISO from ClinVar PMID:25741868
- Nbas: ISO from ClinVar PMID:25741868
- Myo3a: ISO from ClinVar PMID:24033266
- Ppia: ameliorates, ISO PMID:21871105
- Kank1: ISO from ClinVar PMID:25741868
- Socs3: severity, ISO PMID:26485275
- Adrb2: ISO PMID:16292515
- Slc52a3: ISO from ClinVar PMID:25741868
- Dnajc13: ISO from ClinVar PMID:25741868
- Runx3: ISO PMID:19827872
- Thbs1: ISO PMID:12213730; ISO PMID:16465407 | disease progression, ISO PMID:11927969
- Muc3a: ISO PMID:11680592
- Pkd1l1: ISO from ClinVar PMID:25741868
- Palb2 (partner and localizer of BRCA2): ISO from ClinVar PMID:17200668
- Muc1: IEP PMID:15213623; IEP PMID:18081149; ISO PMID:19055478; 1 more | disease progression, ISO PMID:19639217
- Dcstamp: ISO from ClinVar PMID:25741868
- Pgm2: ISO from ClinVar PMID:25741868
- Nup205: ISO from ClinVar PMID:25741868
- Hadhb: ISO from ClinVar PMID:25741868
- Myh14: ISO from ClinVar PMID:24033266
- Actn4: ISO from ClinVar PMID:25741868
- Braf: IAGP PMID:12692057
- Apc (APC regulator of WNT signaling pathway): ISO from ClinVar; ISO PMID:10212000; ISO PMID:15467712
- Mki67: ISO from ClinVar | disease progression, ISO PMID:12903495
- Mapk8ip3: ISO from ClinVar PMID:25741868
- Wnt9a: disease progression, ISO PMID:31687280
- Msln: ISO from CTD PMID:14576474
- Nt5c3a (5'-nucleotidase, cytosolic IIIA): ISO from ClinVar PMID:25741868
- Slc5a5: ISO from CTD PMID:17408651
- Eif2b3: ISO from ClinVar PMID:25741868
- Cog2: ISO from ClinVar PMID:25741868
- Fgd4: ISO from ClinVar PMID:25741868
- Syn1: ISO from ClinVar PMID:26467025
- Eps8: ISO from ClinVar PMID:24033266
- Lama5: ISO from ClinVar PMID:25741868
- Panx2: disease progression, ISO PMID:31687280
- Ins2: disease progression, ISO PMID:31687280
- Hey1: ISO from ClinVar PMID:25741868
- Piga: ISO from ClinVar PMID:10087994
- Pstpip1: ISO from ClinVar PMID:28492532
- Usp9x: ISO from ClinVar PMID:25741868
- Acot9: ISO from ClinVar PMID:25741868
- Muc5ac: ISO PMID:11680592 | disease progression, ISO PMID:14508831
- Pole: ISO from ClinVar PMID:25741868
- Ptpro: ISO from ClinVar PMID:25741868
- Vps33b: ISO from ClinVar PMID:25741868
- Pawr: ISO PMID:20724592
- Epor: IEP PMID:23052842
- Prkaca: ISO from CTD PMID:26258846
- Ndufs4: ISO from ClinVar PMID:28492532
- Alb: disease progression, ISO PMID:10776430; ISO PMID:17545000; ISO PMID:20431764
- Fat2: ISO from ClinVar PMID:28492532
- Reg1a: susceptibility, ISO PMID:11343228
- C1qc (complement C1q C chain): ISO from ClinVar PMID:25741868
- Ca8: ISO from ClinVar PMID:25741868
- Fbln5: ISO from ClinVar PMID:25741868
- Sox17: severity, IEP PMID:20816680
- Wdr36: ISO from ClinVar PMID:28492532
- Pex5: ISO from ClinVar PMID:25741868
- Nfkb2: ISO from ClinVar PMID:24033266
- Prss56: disease progression, ISO PMID:31687280
- Egf: ISO from ClinVar PMID:25741868
- Snap25: ISO from ClinVar PMID:25741868
- Stat3: ISO from ClinVar PMID:25741868
- Nat2: ISO PMID:15901993
- Nos2: ISO PMID:16094703; ISO from CTD PMID:16818635
- Faslg: ISO PMID:11029528
- Cyb5a: ISO from ClinVar PMID:25741868
- Lamc1: ISO from ClinVar PMID:25741868
- Coq8a: ISO from ClinVar PMID:25741868
- Cask: ISO from ClinVar PMID:25741868
- Tek: ISO from ClinVar PMID:25741868
- Smarcal1: ISO from ClinVar PMID:25741868
- Sp110: ISO from ClinVar PMID:25741868
- Muc2: ISO PMID:11680592
- Pign: ISO from ClinVar PMID:25741868
- Fgf2: ISO PMID:11478488
- Cyp24a1: ISO PMID:23375797
- Pms2: ISO from ClinVar PMID:25741868
- Hnf1b: ISO from CTD PMID:39887605
- Capn3: ISO from ClinVar PMID:10330340
- Muc6 (mucin 6, oligomeric mucus/gel-forming): ISO PMID:10209489
- Arl6ip1: ISO from ClinVar PMID:28492532
- Asph: ISO PMID:21898484
- Il6: ISO PMID:15011822; ISO from CTD PMID:17621267; ISO PMID:28925763
- Hgf: IEP PMID:10827151; ISO PMID:16974053
- Lyst: ISO from ClinVar PMID:24033266
- Katnip: ISO from ClinVar PMID:25741868
- Anxa8: ISO PMID:19376120
- Lss: ISO from ClinVar PMID:17576681
- Tgfbr2: IEP PMID:12632524
- Fat1: ISO from ClinVar PMID:25741868
- Dnmt1: ISO from ClinVar PMID:25741868
- Smad4: ISO from CTD PMID:22561520
- Szt2: ISO from ClinVar PMID:25741868
- Mir23b: ISO from CTD PMID:34418280
- P3h1: ISO from ClinVar PMID:25741868
- Grhl2: ISO from ClinVar PMID:24033266
- Shank3: ISO from ClinVar PMID:25741868
- Abca1: ISO from ClinVar PMID:10431237
- Mttp: ISO from ClinVar PMID:25741868
- Auh (AU RNA binding methylglutaconyl-CoA hydratase): ISO from ClinVar PMID:25741868
- Tgfb1 (transforming growth factor, beta 1): IEP PMID:12632524 | disease progression, ISO PMID:16083599
- Dnase1l3: ISO from ClinVar PMID:25741868
- Sox2: disease progression, ISO PMID:31687280
- Irf7: ISO from ClinVar PMID:25741868
- Pes1: ISO from CTD PMID:34845814
- Cycs: ISO from ClinVar; ISO PMID:19788692
- Vps13a: ISO from ClinVar PMID:28492532
- Abcc2: susceptibility, ISO PMID:19451719
- Ncam1 (neural cell adhesion molecule 1): ISO PMID:12031086
- Krt7: ISO PMID:18393293
- Rnf39: disease progression, ISO PMID:31687280
- Pten (phosphatase and tensin homolog): ISO PMID:23376645; ISO from CTD PMID:27022031
- Slc22a14 (solute carrier family 22, member 14): ISO from ClinVar PMID:25741868
- Lrba: ISO from ClinVar PMID:28492532
- Jak3: ISO from ClinVar PMID:25741868

Identifier: DOID:4947
Synonyms: adult primary cholangiocarcinoma; adult primary cholangiocellular carcinoma; cholangiocarcinomas; Cholangiocellular Carcinoma; cholangiocellular carcinomas; cholangiosarcoma
Parent terms: is a bile duct adenocarcinoma
Child terms with annotated genes: extrahepatic bile duct carcinoma (5); intrahepatic cholangiocarcinoma (33)
